Organism: Homo sapiens
Source: miEAA, miRBase Seed family mature

microRNAs (1):
- hsa-miR-10522-5p

microRNA set: GAAGAAU
